Gene list: Morphine Dependence
Species: Homo sapiens
Database: Enrichr library DisGeNET
Set type: genes associated with a disease
Resource: https://www.disgenet.org

Genes (15):
- FADD (Fas associated via death domain)
- OPRM1 (opioid receptor mu 1)
- NPSR1 (neuropeptide S receptor 1)
- CREB1 (cAMP responsive element binding protein 1)
- GRIA1 (glutamate ionotropic receptor AMPA type subunit 1)
- OPRL1 (opioid related nociceptin receptor 1)
- NPS (neuropeptide S)
- BAX (BCL2 associated X, apoptosis regulator)
- SLC1A2 (solute carrier family 1 member 2)
- GRIN2A (glutamate ionotropic receptor NMDA type subunit 2A)
- FGFR3 (fibroblast growth factor receptor 3)
- BCL2 (BCL2 apoptosis regulator)
- MMP9 (matrix metallopeptidase 9)
- DRD2 (dopamine receptor D2)
- NOS1 (nitric oxide synthase 1)
